# Unchar-22 iModulon

Organism: Bradyrhizobium diazoefficiens USDA 110
Source: iModulonDB, dataset modulome
Method: independent component analysis of an RNA expression compendium
Expression variance explained: 0.09%

Member genes:
- bsl3676
- bll0025
- bll4292
- blr8271
- bll3765
- blr1258
- blr8062
- bll3254
- bll3417
- bsr1982
- bsr8245
- blr8269
- bll6385
- bll7660
- bsr0036
- bll5888
- blr8302
- bll1826

Regulator: Unchar
Function: Unknown
Category: Uncharacterized
